Organism: Rattus norvegicus
Source: miRDB v6.0
Method: targets predicted by MirTarget, scored from 50 to 100; a score above 80 is most likely real

Predicted targets, score 80 to 90 (40):
- Abcb9 (ATP binding cassette subfamily B member 9)
- Angel2 (angel homolog 2)
- Armc12 (armadillo repeat containing 12)
- Bcat1 (branched chain amino acid transaminase 1)
- Bsn (bassoon (presynaptic cytomatrix protein))
- C13h1orf105 (similar to human chromosome 1 open reading frame 105)
- C17h7orf25 (similar to human chromosome 7 open reading frame 25)
- C2cd2l (C2CD2-like)
- Cd276 (Cd276 molecule)
- Cep76 (centrosomal protein 76)
- Cyb561 (cytochrome b-561)
- Dph6 (diphthamine biosynthesis 6)
- Elk1 (ETS transcription factor ELK1)
- Etf1 (eukaryotic translation termination factor 1)
- Fam53a (family with sequence similarity 53, member A)
- Fam81a (family with sequence similarity 81, member A)
- Fjx1 (four-jointed box kinase 1)
- Gdi1 (GDP dissociation inhibitor 1)
- Ggnbp2 (gametogenetin binding protein 2)
- Gripap1 (GRIP1 associated protein 1)
- Inpp5a (inositol polyphosphate-5-phosphatase A)
- Irs2 (insulin receptor substrate 2)
- Lhx2 (LIM homeobox 2)
- Mbd6 (methyl-CpG binding domain protein 6)
- Mrpl40 (mitochondrial ribosomal protein L40)
- Myh1 (myosin heavy chain 1)
- Ndc1 (NDC1 transmembrane nucleoporin)
- Nectin2 (nectin cell adhesion molecule 2)
- Nr1d2 (nuclear receptor subfamily 1, group D, member 2)
- Pde7a (phosphodiesterase 7A)
- Ptx3 (pentraxin 3)
- Rad23b (RAD23 nucleotide excision repair protein B)
- Rap1gap2 (RAP1 GTPase activating protein 2)
- Rnf34 (ring finger protein 34)
- Spock1 (sparc/osteonectin, cwcv and kazal like domains proteoglycan 1)
- Stt3a (STT3 oligosaccharyltransferase complex catalytic subunit A)
- Them4 (thioesterase superfamily member 4)
- Tnrc6a (trinucleotide repeat containing adaptor 6A)
- Tp53inp2 (tumor protein p53 inducible nuclear protein 2)
- Vcsa2 (variable coding sequence A2)

Predicted targets, score 90 to 100 (15):
Abhd10, Calcr, Cbll1, Ccdc112, Gtpbp3, Ift20, Lrguk, Mgme1, Pom121, Ptgr3, Slc25a24, Sp1, Spink13, Sv2b, Tfip11

microRNA: rno-miR-150-5p
